Hydro-lyase Activity (GO:0016836)
Homo sapiens, Enrichr library GO Molecular Function 2026

Set type: genes annotated to a Gene Ontology molecular function
Resource: http://www.geneontology.org/

Genes (49):
- EHHADH (enoyl-CoA hydratase and 3-hydroxyacyl CoA dehydrogenase)
- PCBD1 (pterin-4 alpha-carbinolamine dehydratase 1)
- CA7 (carbonic anhydrase 7)
- CA5A (carbonic anhydrase 5A)
- HADHB (hydroxyacyl-CoA dehydrogenase trifunctional multienzyme complex subunit beta)
- UROS (uroporphyrinogen III synthase)
- APIP (APAF1 interacting protein)
- ENO3 (enolase 3)
- CBS (cystathionine beta-synthase)
- ENO2 (enolase 2)
- ENO1 (enolase 1)
- GATD1 (glutamine amidotransferase class 1 domain containing 1)
- HSD17B4 (hydroxysteroid 17-beta dehydrogenase 4)
- PARK7 (Parkinsonism associated deglycase)
- AUH (AU RNA binding methylglutaconyl-CoA hydratase)
- CA5B (carbonic anhydrase 5B)
- CA14 (carbonic anhydrase 14)
- PCBD2 (pterin-4 alpha-carbinolamine dehydratase 2)
- CA2 (carbonic anhydrase 2)
- CYP2S1 (cytochrome P450 family 2 subfamily S member 1)
- ECHDC3 (enoyl-CoA hydratase domain containing 3)
- TBXAS1 (thromboxane A synthase 1)
- ACO2 (aconitase 2)
- IREB2 (iron responsive element binding protein 2)
- HTD2 (hydroxyacyl-thioester dehydratase type 2)
- CA4 (carbonic anhydrase 4)
- ENO4 (enolase 4)
- HADHA (hydroxyacyl-CoA dehydrogenase trifunctional multienzyme complex subunit alpha)
- CA8 (carbonic anhydrase 8 (inactive))
- CA1 (carbonic anhydrase 1)
- CA10 (carbonic anhydrase 10 (inactive))
- ALAD (aminolevulinate dehydratase)
- ENOSF1 (enolase superfamily member 1)
- CA13 (carbonic anhydrase 13)
- ECHDC2 (enoyl-CoA hydratase domain containing 2)
- CA11 (carbonic anhydrase 11 (inactive))
- L3HYPDH (trans-L-3-hydroxyproline dehydratase)
- UROC1 (urocanate hydratase 1)
- GMDS (GDP-mannose 4,6-dehydratase)
- TGDS (TDP-glucose 4,6-dehydratase)
- CA3 (carbonic anhydrase 3)
- ECHS1 (enoyl-CoA hydratase, short chain 1)
- CA9 (carbonic anhydrase 9)
- FH (fumarate hydratase)
- CA6 (carbonic anhydrase 6)
- ACO1 (aconitase 1)
- NAXD (NAD(P)HX dehydratase)
- FASN (fatty acid synthase)
- CA12 (carbonic anhydrase 12)
